gonadal neoplasm
Homo sapiens, Harmonizome dataset HPO Gene-Disease Associations

A tumor (abnormal growth of tissue) of a gonad. (Human Phenotype Ontology, HP_0010785)

Link: http://compbio.charite.de/hpoweb/showterm?id=HP:0010785
Set type: phenotype
Association: gene-phenotype associations by mapping disease genes to disease phenotypes
Measurement: association by data aggregation

Genes (59):
MLH1, PMS1, MAP3K1, WNT10A, AR, H19, MSH6, KRAS, PRKAR1A, SDHB, MLH3, KLLN, BUB1, LRRFIP2, KCNQ1OT1, NR0B1, DHH, SDHD, WRN, WT1, NR5A1, IDH1, PMS2, CTNNB1, CDKN1C,
BRCA1, FGFR3, GATA4, NSD1, PTCH2, GNAS, KIT, SETBP1, STK11, EPCAM, SRY, PRKN, PTH1R, EWSR1, PTCH1, PIK3CA, IDH2, PTEN, CEP57, MNX1, WWOX, TGFBR2, BMPR1A, NFIX, MSH2,
SUFU, SDHC, AKT1, STS, FGFR2, VAMP7, CDH1, BUB3, BUB1B
